GO term: cAMP-dependent protein kinase activity
Species: Schizosaccharomyces pombe
Database: Gene Ontology annotations
Description: cAMP-dependent catalysis of the reaction: ATP + a protein = ADP + a phosphoprotein.
Identifier: GO:0004691
Synonyms: 3',5' cAMP-dependent protein kinase activity; 3',5'-cAMP-dependent protein kinase activity; adenosine 3',5'-cyclophosphate-dependent protein kinase activity; cAMP-dependent protein kinase, intrinsic catalyst activity; cyclic AMP-dependent protein kinase activity
Parent terms: is a cyclic nucleotide-dependent protein kinase activity
Aspect: molecular function
Evidence codes: EXP inferred from experiment; IBA biological aspect of ancestor; IEA electronic annotation; IGI genetic interaction

Genes annotated directly (1):
- pka1 (cAMP-dependent protein kinase catalytic subunit Pka1): enables, EXP (part of positive regulation of trehalose catabolic process) PMID:38889144; IGI with cgs1 PMID:8144551; IEA; IBA
